Organism: Mus musculus
Source: Gene Ontology annotations
Aspect: biological process
Evidence codes: IDA direct assay; IMP mutant phenotype

Genes annotated directly (2):
- Caps2 (calcyphosphine 2): acts upstream of or within, IMP PMID:19238500
- Lypd6 (LY6/PLAUR domain containing 6): acts upstream of or within, IDA PMID:32467358

GO term: hippocampal interneuron differentiation
The process in which a relatively unspecialized cell acquires specialized features of a hippocampal interneuron.
Identifier: GO:0097410
Parent terms: is a cerebral cortex neuron differentiation; part of hippocampus development
